Organism: Homo sapiens
Source: Gene Ontology annotations
Aspect: biological process
Evidence codes: IBA biological aspect of ancestor; IDA direct assay; IMP mutant phenotype; NAS non-traceable author statement

Genes annotated directly (9):
- DLGAP5 (DLG associated protein 5): involved in, NAS PMID:12527899
- RB1 (RB transcriptional corepressor 1): involved in, IMP PMID:20551165
- CDC20 (cell division cycle 20): involved in, IDA PMID:9637688
- PLK1 (polo like kinase 1): involved in, IDA PMID:15148369
- UBE2C (ubiquitin conjugating enzyme E2 C): involved in, IDA PMID:12629039
- ESPL1 (extra spindle pole bodies like 1, separase): involved in, NAS PMID:12672959
- NSMCE2 (NSE2 SUMO ligase component of SMC5/6 complex): involved in, IMP PMID:19502785
- CUL3 (cullin 3): involved in, IMP PMID:17543862
- ANAPC11 (anaphase promoting complex subunit 11): involved in, IDA PMID:11739784; IBA

Genes annotated directly: involved in, IBA (4):
ANAPC5 ANAPC7 CDC16 CDC23

Further genes annotated to more specific terms (5):
SKA3, PRAP1, MAD1L1, MAD2L1BP, SKA1

GO term: positive regulation of mitotic metaphase/anaphase transition
Any process that activates or increases the frequency, rate or extent of the cell cycle process in which a cell progresses from metaphase to anaphase during mitosis, triggered by the activation of the anaphase promoting complex by Cdc20/Sleepy homolog which results in the degradation of Securin.
Identifier: GO:0045842
Synonyms: up regulation of mitotic metaphase/anaphase transition; up-regulation of mitotic metaphase/anaphase transition; upregulation of mitotic metaphase/anaphase transition
Parent terms: is a regulation of mitotic metaphase/anaphase transition; is a positive regulation of mitotic nuclear division; is a positive regulation of mitotic sister chromatid separation; is a positive regulation of mitotic cell cycle phase transition; is a positive regulation of metaphase/anaphase transition of cell cycle
Regulates: positively regulates metaphase/anaphase transition of mitotic cell cycle
Child terms with annotated genes: negative regulation of mitotic spindle assembly checkpoint signaling (5)
